KMBC-2
Homo sapiens, Enrichr library DepMap WG CRISPR Screens Broad CellLines 2019

Set type: genes whose CRISPR knockout reduces the fitness of a cancer cell line
Resource: https://depmap.org/

Genes (357):
FBXO42, SLX9, MRPL48, KRTAP10-9, NCOR1, TRIR, VPS45, LRRC15, DPP7, SNAP29, PDSS1, POLQ, COQ7, RPUSD4, CEP97, COX19, PMM2, SLC39A10, RBFA, DPH1, NDUFV2, FBXO28, WDR88, LIN54, ADNP,
EFR3A, NSD1, GLRX3, MTRFR, VPS36, PCDHA13, DROSHA, H4C12, KIF18B, KIF20A, COX10, FIS1, COA3, ATP5MG, ZNF335, LYRM2, SH3RF2, TTC7A, ATP5F1A, TRIP13, DPPA5, SPAG5, INO80B, MZT2A, USP19,
RMND1, FSAF1, UQCR10, OST4, DIDO1, TRIM49C, CCDC78, COX4I1, STXBP3, RBSN, UPF3A, MRPL47, C1orf74, DDA1, TFB1M, KLF7, GAS6, ZNF133, ARID2, LIMS1, AHSA1, DDX28, TEAD3, MRPL46, NDUFS7,
MRPL58, LIG3, KCNA10, NDUFS8, ZZZ3, PPME1, PSAT1, SETD5, TRIT1, MYCBP, TUBD1, PABIR1, SLBP, TRAF2, MRM2, TPH2, YPEL1, NDUFB9, SLC4A5, CBLN1, PRSS50, PAGR1, YME1L1, DHX30, PITRM1,
USP17L5, ANKS6, KIF15, MRPL37, TRIM28, MARCHF5, NSMCE4A, OTX1, H2AC18, E2F3, RAC3, STX4, PTTG1, ANKRD11, CENPP, TUBB4B, LST1, BRAT1, MTRF1L, ALG12, RHEB, NDUFB7, LENG1, BRIP1, NME6,
WARS2, MAP1LC3B, ABCB10, ZFP57, MTERF4, RPUSD3, TPTE2, UMPS, GTF2I, CCDC184, COX18, ARHGEF5, MBNL1, CEBPB, SCO1, DARS2, COX11, ZC3H13, WDR59, MRPL1, PALB2, NSUN4, WASHC5, ABHD17A, NDUFA9,
PRCC, CHLSN, CSDE1, TVP23C, NDUFS3, HROB, HES7, POLG, PPIAL4D, TSC22D2, SNRPB2, CCDC144A, RXRA, TBL1XR1, TAF6L, MICOS13, RFFL, SLC6A6, MYB, MED31, DUSP22, WDR83OS, GPRIN2, OGDH, CMIP,
PPARG, UQCC1, TULP1, NUFIP1, SYT15, ATP5PB, FOXRED1, NDUFS1, FECH, CCDC74B, COA5, DDRGK1, TOMM70, FLII, MEX3A, ZNF24, REXO2, INTS12, SMG8, SOS1, C4A, BTF3, ACTR5, TREML2, GTF2H2,
NDUFAF7, QRICH1, ZNF728, MRPS2, PHC1, FBXW11, GATA3, DYNC1LI2, NEK2, IRS2, COQ5, NEMF, DDX39B, KCTD10, MRPL44, BIRC6, ELOVL1, CLK2, ACD, SGPP1, SMAGP, MRPL24, DPPA3, TNPO1, KNTC1,
C6orf15, MRM3, PTAR1, MYO9B, C8orf33, OPA1, CTU1, KBTBD2, KRTAP4-7, OR3A3, MT2A, TEF, MRPL23, UQCC2, H2BC18, TFAP4, CS, KIAA1143, TBC1D29P, GPATCH1, CARS2, SSB, TIGD1, PCDHA4, PTMA,
ASF1B, METTL15, TWF1, RNF31, COG6, NDUFB3, ATXN10, PDCD6IP, PDE12, FOXL2, NDUFB2, COX6B1, GFM2, TIMMDC1, TRUB2, COA6, EGFR, MAD2L1BP, TPM4, MED27, NXT1, NDUFA10, CIT, KIF2C, ATP5PD,
SUCLA2, ABT1, MRPS30, ARHGAP23, GADD45GIP1, LAMTOR1, CTDNEP1, VPS8, MRPL51, FADD, ST20, RRAGC, NDUFAF1, ATP5PO, NOA1, RREB1, MAP3K7, PFDN4, IBA57, SETD1B, E2F1, TMEM242, C16orf86, TAF12, SUDS3,
ATP5PF, ASS1, DNAJB6, OR8A1, TRMT10C, RFK, FOXM1, ZNF33B, ERCC4, LCE1E, FCGR1BP, DPM3, FDX1, EEF1E1, MRPS28, WBP1L, DNM1, EPS8L3, LINC02875, GNG13, ESPN, NDUFC2, ATP5MC1, NDUFA3, MRPL42,
CPNE5, TEFM, SET, NAA30, FAM120A2P, PLEKHN1, FZR1, DYRK1A, UXS1, NUP50, DLGAP5, BCCIP, TNXB, DNMT1, MDC1, TFAP2C, TP63, ARID3B, CEP55, GTF3C3, EPC2, GATC, PARN, CPAMD8, PNISR,
NDUFC1, MRPL22, POTEI, ZBTB7A, MAF, TEPSIN, MRPS18C
